Factor: HEXIM1 (HEXIM P-TEFb complex subunit 1) (part 3 of 6)
Species: Homo sapiens
Database: GTRD 20.06
Method: at least one ChIP-seq meta-cluster of the factor in the promoter, -1000 to +100 bp from the transcription start site

Bound genes, continued:
TMEM160, TCF12, SCAND3-AS1, INPP5K, ATP6V1C2, ENSG00000226028, PRDM2, MIR4535, ATOSA, CDC42EP1, CNTNAP1, CASP2, PKD1, EHMT2-AS1, SPATA21, RAB41, MEGF11, HORMAD1, MLPH, IFNLR1, C16orf95, GNB4, ENSG00000216657, MLLT3, ENSG00000266904,
EXOC6, COTL1, AC105020.6, SLC38A7, SC5D, ENSG00000142539, HOXB9, JRK, RNF215, UBQLN1, ENPP5, PPRC1, CACNB4, OPRM1, SNORD115-10, STRN4, LINC01191, ENSG00000254332, RANBP9, HNRNPA1P29, WDR53, RHBDL2, SNX9, ANK1, SLC25A35,
ENSG00000268230, GSTCD, ARHGEF16, ST18, NKAPP1, STAU2, FITM2, PRSS3P3, ERGIC3, C2orf42, KDM2B, PRCP, KDM4A, ZNF350, MGAT5, ENSG00000215720, TAF5LP1, AC017100.1, RPS20, P2RX6, RAB14, GNB2, MARCHF6-DT, USP29, BBOF1,
AC025262.1, ZNF285, EML4, LINC01668, AL445685.1, ENSG00000226054, ZBTB4, AC027307.1, RPL29, TOB2, AC078929.1, PKD1L2, ENSG00000233155, ZFYVE21, CRACD, ENSG00000214301, LRRC40, DGKE, KCTD21, TFAP2C, ENSG00000215448, SYT15B, GDPD5, CCDC86, GORASP1,
HAP1, OR5P4P, DPY30, GFAP, ENSG00000155070, CHCHD3, ENSG00000279957, TMEM182, RN7SL68P, PKP3, VKORC1L1, TRIM46, ENSG00000253396, HOTAIR, CTF2P, CNOT8, RTCA, MIR7155, PSAT1P3, ENSG00000236857, LYPD6, STK16, HOXA13, VPS26B, PCCA,
PPP2R3C, C12orf76, DNM1L, EIF3H, GPR85, SASS6, LRATD2, MIAT, LOC101930100, PWP2, EFCAB5, ZDHHC11, RHBDL3, COX4I1, AC108134.2, MYG1, ABRAXAS1, SHC4, C5orf63, NRXN1, RIBC1, SLIRP, LIN52, AL589739.1, PABPC1,
Z96074.1, AKR1D1, MSI1, RGMB, CD109, ENSG00000237517, PANX2, TADA1, ENSG00000234556, ENSG00000272969, NIP7, SLC4A10, RXRB, ENSG00000263884, SIRAL1, TCHP, ENSG00000242759, EFCAB6, AC130371.1, FADS2, PRR13, GCNT2, ANKRD7, UBXN1, MIR4634,
AC022167.2, TET3, ARMC3, RNF181, PARP2, FKBP6, BRIX1, SNORD24, SPOP, RBM4, ENSG00000220483, CASTOR1, DARS1-AS1, ATP6V1B1, LOC347097, AFDN, HOXD11, KRTAP4-3, NELFCD, UCMA, ENSG00000280303, PLA2G4C, ENSG00000180105, RPS7, NT5C3A,
MRPS18C, PFKP, ADAMTS12, SWT1, KLK11, ZNF337-AS1, AC009955.3, RELN, RAPGEF4-AS1, ENSG00000215006, LOC110467521, EBNA1BP2, MTMR3, B9D1, DCDC2, AP000879.2, TRAF2, NOCT, RSPO4, LOC101927495, TP53BP2, SNAPC5, ZNF24, FAM50A, ENSG00000277867,
TVP23B, PDK4, CTSL, LINC02684, ENSG00000254635, CFAP91, SLC16A10, BNIP3L, DZIP3, DNAH2, MYNN, ENSG00000270419, UNC119, DDX46, DFFB, ARHGAP31-AS1, PEAR1, TMEM70, SLC22A23, ENSG00000259984, TDP2, EMC1-AS1, PXDC1, NYAP1, CIZ1,
ACTMAP, LINC02175, PSD2-AS1, FAM162A, RABEPK, DSCC1, ADCY10P1, CTAGE3P, PARVB, TRIQK, GNA12, IKBKB-DT, GLT8D2, TMEM263, ENSG00000267048, RAPGEF3, FKBP1B, TOB1-AS1, KIF14, ENSG00000275630, ENSG00000283176, EXD2, LRATD1, GRAP2, AC019254.2,
ENSG00000253798, STIMATE-MUSTN1, NPHP1, ENSG00000259280, GLB1, RN7SL356P, CTAGE13P, ABHD17C, R3HDML, SLC6A9, DUSP12, AP4B1, CTAGE7P, MAPK14, GCK, TPRN, RPS5, TNFRSF12A, PSMC5, ENSG00000246560, ALG10, AC007728.3, FBLN7, DHTKD1, CFAP77,
FIGN, LGALSL, CCNL1, FHIP1B, LARS2, KLHDC3, TM4SF19-AS1, TSPAN9, PACSIN2, ENSG00000218350, AL512604.3, EMBP1, SHBG, ENSG00000214455, RANBP10, ADGRG1, BECN1, PTGER3, CRPPA, ZNF579, ENSG00000231675, ENSG00000278887, AP3D1, ZNF503-AS2, CKS1B,
ZNF44, SNHG20, MCM9, ENSG00000251107, NUP85, ETNK1, TPM2, IGLL5, ENSG00000254190, MT1P3, TMX2-CTNND1, H2BC27P, UBA2, POGK, TACO1, TPT1, NENFP3, ARMC8, KRT18P7, C8orf44, HOXC4, PLEKHM1, ENSG00000214900, LMNB1, MYT1L,
RAG1, TBXAS1, CLDN6, ENSG00000223986, AL591895.1, HIPK1, ENSG00000267550, ENSG00000256164, ENSG00000253606, RNF103-CHMP3, CAMKMT, C8orf33, LRRK2, AC124283.3, RN7SL832P, LOC107986400, PCOLCE2, ALDH7A1, TRIB1, SPIDR, FLJ30679, MDM4, SPEF2, DOHH, ENSG00000235816,
H6PD, AP001266.1, KCNT1, OTUD5, FKBP4P6, TMED10, ENSG00000234534, UHRF2, ST3GAL4, LHFPL5, LOC124902453, CISD3, RPS4XP16, ENSG00000253379, PPP3R2, PHACTR1, THOC6, PDE7B, AL096869.3, PPIL2, LINC02864, PALS1, IFT56, ESR1, NCBP1,
ZFP57, NUP133, ELF3, GAR1-DT, SNHG7, PLPBP, PGAP3, ENSG00000223973, WAC, LYPD3, PAM, NT5C1A, RAB11A, MAPK3, MIR584, NPFFR1, AC104564.4, PTPN14, DYRK1A, SEC1P, EFCAB12, GIN1, FTH1P10, ATG5, AP000919.4,
RNF168, FNDC11, AGO1, MIR5689HG, MIR153-1, ENSG00000279840, HOXC-AS2, CAND2, SYT12, RNF212, PDE1B, VIM, HTR1B, SERTAD3, ZCCHC7, GTSF1, ULBP1, AC092143.2, ZNF473-AS1, PLXDC2, CENPCP1, ENSG00000213133, HOMEZ, AC134682.1, AC125494.1,
AMMECR1L, TNPO2, HOXD8, ZCCHC14, EIF3D, ENSG00000230003, SYNPO2, LINC01270, ARSG, UPP2, ABI1, ENSG00000260240, SLC11A2, TSPAN18, TRIM28, CYP7B1, NLGN4X, PCDHGB1, ENSG00000267153, CHRM3, STX5, PPIEL, ELOBP1, SYCE3, ENSG00000272662,
RIMS1, MIR3928, MIR4263, VCL, TDRD5, UBE2L5, ENSG00000196951, MIR4787, EVI5, SLC39A12, RNU4-2, ENSG00000236514, POLR1C, ARMC7, DGCR6L, BEND5, CHROMR, GPALPP1, CTR9, SVIL-AS1, ARHGEF15, SLC25A26, WHR1, RBMX2, CSE1L-DT,
SLC67A2, ENSG00000259579, NEK4P2, KHNYN, ENSG00000252211, LOC105370103, CSK, RASA1, QPCTL, SLC30A6, EPS8L2, SMG1P5, CFAP97, AP006748.1, PALB2, CLIC3, ENSG00000276530, ENSG00000234571, PROSER1, DPY19L2P3, AC006026.3, NUDT18, LDAH, ENSG00000234685, AP003392.4,
EEIG1, SURF1, ENSG00000258728, AP2A1, SDHD, ZNF23, SPIN2P1, SUGT1P4-STRA6LP, ENSG00000223398, ENSG00000257060, RAB3C, LINC02848, ADK, MIOX, TSPAN33, FAM193B, ARNT2, FAM181A, RNF216, LOC105274304, LIN7B, CEP290, WNK1, LINC02818, TLL2,
LYPLAL1-DT, EPHB3, TBC1D8-AS1, ENSG00000263934, ZBTB34, THOC5, LRRC69, ITPA, FYTTD1, TUSC2, AC009065.7, DCAF5, KCNK1, GSC2, DRD2, UMAD1, ENSG00000232487, KLHL7, TRPC2, MIEF2, FGD5-AS1, MRPL33, ENSG00000267282, CREB5, KMT5AP3,
TMEM41A, ANXA11, PRPH, ENSG00000223478, MIR4730, CUX1, NDST3, NDFIP2-AS1, ATP10D, ENSG00000217805, BPNT2, ENSG00000264187, ENSG00000283430, SPOPL, DIS3L2, ENSG00000240761, DTD2, C5orf58, SEMA3G, CFAP97P1, SMAD4, ENSG00000233328, DNAJC5, MEPCE, CHD6,
BRINP3-DT, ENSG00000270177, KCNK10, PHC2, UBE2D2, R3HDM2, ENSG00000267147, GPLD1, TGM1, SDCBP2-AS1, MEIG1, TLE1-DT, MCUB, SIRPA, HES2, BTBD19, POPDC1-AS1, RNU6-1214P, ENSG00000238166, EXTL3, AL592494.2, ANKRD30BL, FAM3B, CFAP43, FAHD1,
LGI4, MIPOL1, PANK4, TTYH2, PTGES3L-AARSD1, AC106820.4, HOXA10, JAG1, GPR146, AC074050.2, NR1H2, COA7, IBA57-DT, RNU6-1213P, RPL26L1-AS1, DUSP10, RPL36P12, KCNG1, EIF2AK3-DT, IMPA1, ENSG00000281331, YBX3, ARHGAP42, STAG3L3, AL158055.1,
ENSG00000267742, ENSG00000232504, AC006449.2, ZNF76, MKI67, FZD4-DT, LINC01738, RBP1, ENSG00000259171, ADAM17, TM9SF1, DNAJB1, ENSG00000276609, SPRED3, PATL2, RNMT, MTR, KLLN, IGF2R, LINC01082, ENSG00000280333, IVD, ENSG00000224418, RAB4B, LITATS1,
AC131157.1, MAF1, FDX2, HCN3, MIPEP, NVL, TEX2, PRKCSH, TMEM129, AC018558.2, LINC01565, AKTIP, KIF3C, GPM6A, ENSG00000263343, NACC2, TRPC6P9, ENSG00000271880, ENSG00000224540, ENSG00000259144, NMNAT1, DPY19L2P5, ENSG00000225981, PDCD6IPP2, ABHD17B,
EIF4E2, WSCD2, PPP1R2, CLSTN1, RSRC2, KRT8P18, LOC100421330, TCL1A, STEAP4, RAI14, MYO7A, ENSG00000223473, FAM120AOS, S100A3, SMC1A, UNC93B5, BTBD9, LINC00473, GLP2R, CYP26C1, PPAN, ABI2, AC022613.2, ENSG00000279446, ENSG00000249973,
ENSG00000271547, MICU3, ACBD3, PSMA3-AS1, PPP1R3F, HSD17B1P1, PTPN6, RMRP, GFUS, TFDP2, NFYB, ST8SIA4, OSBPL9, USP46, SLC19A2, LINC02541, ENSG00000226419, AHCYL2, SNORD88B, CSMD3, KIF17, MICU1, FBXW11, EPB41L4B, CPSF1,
BSCL2, BSDC1, ARHGEF2, DLG5, SLC26A7, TMEM170A, SHB, MICB, HOXD13, DNHD1, CAPN2, P3H2-AS1, ENSG00000279858, PHF21A, LINC01140, GLE1, BRMS1, INSYN2A, H2AC12, SYNC, ENSG00000267348, RPS6, SALL4, PHETA1, MKKS,
HEATR4, TCTN1, MARK1, ENSG00000224864, PTEN, ATP5F1E, LGMN, PDLIM1, INCENP, PTPRH, THUMPD3-AS1, KIAA0586, AC105219.2, SHLD3, ENSG00000229785, CENPV, PHF14, RPL27, ENSG00000272619, ADRM1, NREP, AP001107.5, AC092634.4, RMDN1, HSPB6,
ATG101, TMEM209, ENSG00000213790, AC103724.3, TASOR, SLC2A4, ARMH3, ADAMTSL5, DENND5B-AS1, GTF2IP4, VWA5B2, ENSG00000204894, DNM2, TBX6, PIN1, HK2, SLC35A4, ABHD14A, SLC7A5P1, SEMA3A, ENSG00000234016, DTWD1, RNA5SP60, HYLS1, ENSG00000267099,
TENT4A, AC087501.3, PGCKA1, ENSG00000275157, NR2F2-AS1, BUD31, CYP11A1, SEPTIN5, WDR45, GNG5, HDAC7, DEUP1, ADAMTS7, ZNF444, SPRY1, EPHX3, ZNF629, BTNL12P, ENSG00000235084, CCNYL6, ZNF407, STX18P1, DNAJC27-AS1, ENSG00000254124, HP1BP3,
SLC7A1, ENSG00000253633, AC011455.1, MBD3, AK7, VAV3, B3GAT1, EPAS1, ENSG00000280419, ECEL1P2, TRIM45, YWHAZ, ENSG00000266036, ENSG00000250622, TMEM30A-DT, RTN1, RASAL2, ENSG00000259592, AC018814.1, PNO1, NEAT1, MMP2, AC008764.6, TP53INP2, GFY,
LIG4, KRT19P1, GRB14, ADRA2C, RIPPLY3, CWC22, ZMIZ2, ENSG00000204011, IMPACT, AC005034.5, ABCA17P, TRNAU1AP, PIK3R5, PDCD6, DPH6-DT, ENSG00000257252, FGFRL1, ZNF282, AC027243.2, AL136360.2, PLSCR3, GZF1, PPOX, ENSG00000254733, MIGA1,
TSLIG1, CSTF2, SNAPC2, MIR5089, MARCHF9, HEXIM2, CLN5, HORMAD2-AS1, MC5R, P2RX2, CFAP54, PET117, TTLL4, ZFAND2B, RASSF6, SLC7A6OS, TMEM59, PLA2G15, AL136307.1, ENSG00000277602, OMA1, DAP3, CNTLN, LINC01757, LIMD1,
AL359878.1, EIF1AD, ENSG00000235415, TMEM221, ABL1, ENSG00000255000, CTSB, NRROS, KCNC1, ENSG00000237821, RPS2P10, USP43, UBL5, ARHGAP17, DAND5, MIR760, PPP6R1, CFAP52, ENSG00000234062, PRSS30P, ANKRD60, NTSR1, RNA5SP246, ENSG00000233203, DDX51,
ENSG00000265888, RPL23A, GRWD1, PPM1N, WHSC1L2P, DDX17, ENSG00000232332, EXOSC5, ENSG00000248725, TNFRSF21, SRPX, MTMR2, MATK, EPS15L1, B4GALT7, ZNF268, ZNF578, PLEKHA8P1, SLFN13, ZSCAN5A, H2BC15, POLD1, RNA5SP528, COG1, ARF3,
ENSG00000234350, KRTCAP2, ZNRF1, IRF3, SENP5, PIP4K2B, ENSG00000272663, NPAS2, MIR1180, QSER1, AC024651.2, DYNLL2-DT, FAM230C, ENSG00000283602, TMEM109-DT, ENSG00000156273, POP1, ENSG00000232412, MTRR, HIPK2, ENSG00000282827, PRMT1, LEKR1, KCTD10, LARGE2,
TCF24, DPH3P2, CLYBL, UBQLN1-AS1, CHD2, ARFGEF1-DT, HAVCR1, HCN4, AC027682.5, BTBD17, HPS3, TIAL1, EXOC5P1, ENSG00000269303, UQCRC1, ETFB, LOC105371993, ENSG00000228703, ENSG00000258465, ENSG00000237351, ENSG00000269118, AC092295.1, SIGIRR, DNPEP, CSTF1,
HILPDA, ENSG00000256633, ITPRID2, SIGLECL1, SMIM20, ENSG00000278973, CH25H, AC012508.1, LINC02674, PDLIM4, DNAI4, ENSG00000213228, VGLL3, ENSG00000267416, SEPTIN7P6, GSK3B-DT, DYNLT2B, MAD2L1, LINC02281, ENSG00000237584, HPN-AS1, ARID3B, PECR, ENSG00000228259, SMTNL2,
MBOAT2, SDCBP, PJA1, ADORA1, HHIP, ZNF593, EEF1D, TICAM2, ELOVL2, MIR4515, RGS19, CCDC59, ADO, B3GALT6, ABCF1, RARB, ERCC1, SUSD3, LMNB1-DT, ACAP2, NLGN2, AC098614.1, FBN1, SPEG, AL031432.3,
AC064801.1, VTRNA1-3, DAAM2, KDM7A-DT, BRD9, SLC29A1, WDR83, RBM34, DLGAP2, PDE4B, CCNP, EDC4, ENSG00000283515, GRK3-AS1, MMP14, SNORA16A, SYMPK, MAPK8, ARPC5L, ATP1A3, ENSG00000215353, FH, ENSG00000112541, PDIA5, MRPS9,
ENSG00000272442, ZNF845, ENSG00000275198, ETNK2, PTGR2, SEPTIN2, PDE4A, COX6B2, HERC5, ENSG00000270577, COL12A1, KASH5, FOXJ3, DAB2IP, SELENBP1, ZBTB17, STXBP5-AS1, AC074194.1, YTHDF3, TBX5, AC087623.2, ACYP2, RNU7-27P, FUS, AC024575.1,
ENSG00000214369, FRMD5, ENSG00000275756, TRMT112, CHD9, VCF2, CECR3, DKK1, ENSG00000260148, PDE8B, ZNF229, LSP1P1, BGN, ENSG00000267750, CGGBP1, SNAP25-AS1, ENSG00000251273, ENSG00000272639, DMBX1, ASPA, VEZT, CLCNKB, AL357054.3, LOC101929270, ENSG00000235290,
HMMR, SSRP1, F2RL1, RNA5SP206, RTN4RL1-AS1, ENSG00000235546, AKT1S1, ACADS, TOP3A, SETD3, CDHR2, GCATP1, ENSG00000280530, AKAP1, ENSG00000251015, ENSG00000232185, OR7G1, NEURL4, VAMP3, IDH1-AS1, NDUFV1, RPL29P2, ADAMTS4, RAB9A, MSH3,
CSGALNACT2, PLEKHG2, DENND2A, ERI3, ENSG00000264970, ENSG00000258802, TIMM22, CENPQ, FOS, ACOX1, MFSD6, TKT, ENSG00000224333, LINC02011, STX7, MYBL1, PAQR5-DT, DHRS12, UBB, RASL10A, AC020910.5, MYRF, ENSG00000231467, TAF6L, MORN1,
OTUD7B, CFAP206, AP000317.1, PPP1R16B, TERF2, C8orf82, ENSG00000229749, MIR3142HG, TOX4, AC020907.4, RUSF1, INTS4, ENSG00000239539, ENSG00000263096, ENSG00000251535, BICD2, ARHGAP1, HEXA, KLHL36, ENSG00000217447, AP001198.2, KLHDC8A, LZTR1, LOC124906209, GINS3,
ZNF362, NIN, TNFAIP1, ENSG00000238279, CCDC74A, SNURF, FOXF2, RTEL1P1, GADD45A, ENSG00000282836, OSM, ENSG00000267685, ENSG00000139323, LYL1, TIE1, ENSG00000253439, AC127029.2, OSCP1, C11orf91, RDH14, DUX4L18, TBC1D10C, RNU4-1, TMEM42, ENSG00000214815,
LGALS4, ATPAF1, HLA-F, ATP5F1C, ENSG00000257767, ENSG00000267261, AC244517.11, RNU7-43P, NAA38, SEC16A, SNAI2, NOSIP, ZBTB20, DUS3L, PLXNA3, PAX7, EXOC5, MIR4472-1, DHODH, POLR3E, ZNF219, ENSG00000250299, CD99L2, SVBP, ENSG00000235021,
ENSG00000198738, ZBTB10, LINC03011, CUTA, RN7SL675P, ENSG00000237301, TDRD6-AS1, TSKU-AS1, ENSG00000277598, ESRRB, SYP, ZBED11, ITGAE, MTND5P2, ENSG00000273179, FADS3, CNKSR1, ATE1, MIER2, EPS8L3, SENP2, PLEKHO1, ZNF594-DT, GALC, SLC33A1,
DDX55, MAP2K2, OTULIN-DT, ZNF773, IGF2, TSN, DANCR, NUMBL, FANCD2OS, BIN3, ZNF212, CFAP418, ATP5IF1, TSPAN2, SLU7, AC005225.2, USP53, IGHD3-9, ISY1, LRRC52-AS1, SLC16A1, RGPD4-DT, ERVK3-1, SCN3B, IRAG1-AS1,
AC020659.2, DDR1, SLC8A1, ENSG00000259080, NUCB1, LHCGR, FBXL2, RNU6-456P, ENSG00000254966, MAP3K3, RNA5SP411, ENSG00000258128, AC007637.1, NLRX1, CHRNA3, CXADR, LOC105371899, CPT1B, IGSF21, ENSG00000279174, AGBL1, PEDS1-UBE2V1, PRRG2, GALNT6, EIF1B,
ENSG00000258653, MTUS2, MED25, HEIH, ZNF232, ENSG00000218868, RXRG, IFNAR1, PIWIL4, RHOT2, RBM18, AC135457.1, PIK3CA-DT, SYS1, ABITRAM, MEA1, MINDY4, GADD45G, VAC14-AS1, SAPCD1, ENSG00000242687, ENSG00000253483, IGFL4, SAMD10, SEL1L,
FOXK2, DKK2, CCNE1, VCF1, DIABLO, ENSG00000230796, CXCL2, AL445584.2, TRPV4, ST3GAL5, ENSG00000269476, AC011445.2, ENSG00000258284, KCNQ2, ENSG00000176998, KCNV1, ENSG00000237879, DIAPH2, KLHL22, BCL2L1, ENSG00000240006, FSAF1, RCN1, NKD1, MYH9-DT,
ZEB2, RIC8B, PDLIM7, SACK1D, GOT1, ENSG00000220884, LIMD2, CREB3, EIF3FP3, SNF8, SENP1, ENSG00000279970, FBLN2, TMEM39B, MVP, HEG1, ENSG00000231920, LOC100133225, MAD2L2, HYAL3, PTDSS2, SNRNP40, ZNF165, ENSG00000240063, ENSG00000283663,
GBA1, ADI1, CHDH, ARHGAP42P3, KLK15, PTGES3L, DDB2, CYB561D2, TTC12-DT, AL049840.4, USP39, FOXL1, MKRN2, ENSG00000272762, BIRC5, RPS6KA2, MX1, TAF1D, ZNF611, ST3GAL1, CNOT7, C10orf88B, GPI, PPP1R3C, CYB5R5,
PER3, PRR12, PIP4P2, CBY1, IL11, JSRP1, NCKAP1, BOC, REC8, ENSG00000239392, LOC105372068, ENSG00000224723, TEN1, IL27, ENSG00000172971, TBCCD1, AC106028.2, KDELR3, ENSG00000267648, TMEM167B-DT, PLAGL1, TEAD1, ARHGEF39, ENSG00000259353, MTRFR,
SRCIN1, MAPKAPK3, HSD17B8, BMAL1, RPL21, DDX27, DNAH3, TENM2, SCAND3, LAMC1, ISG20L2, GGNBP2, FBXO10, PI4KA, LINC03152, RBM4B, KRR1, KPNB1, DIAPH1, LRIT1, IGFBP1, ENSG00000282527, ENSG00000226976, MIR4734, NUDT19P4,
CASK, EIF2AK2, DYNC2I1, LINC03052, LCAT, ENSG00000264179, SEZ6L, ALDH5A1, GABRA4, WWC3, METTL3, NPM1, ENSG00000227110, MAP1A, ADGRG5, RFXAP, UBFD1, HIRA, KCNF1, GET4, VPS41, NAV1, HMGN2P22, ARB2A, ACKR5,
PAN2, ENSG00000271200, PKMYT1, GPAM, AC009570.1, RPL27A, ENSG00000231856, CETN3-AS1, ENSG00000178130, PDK2, TRPS1, ENSG00000219926, PHF19, APC, ASB18, FARP2, ZKSCAN2, AC020978.6, PKIA, USP32, PODN, ENSG00000259337, FDXR, ENSG00000163156, ENSG00000158747,
SMC5, C18orf32, GOSR1, ENSG00000278144, ATP5PO, LINC00942, MRPL1, FAM242A, ENSG00000239783, ENSG00000224027, MIR152, ENSG00000224988, CCNI2, SFMBT1, IFT25, SPTLC2, OXA1L-DT, MIR1238, THAP12, LINC01300, NUP205, SYN3, CCDC9, TSPEAR-AS1, AC016405.2,
CAST, WDR25, CD27, ENSG00000235645, ZNF274, RNPEPL1, AC005856.1, SMIM14, RNU6-9, CRYZL2P, ENSG00000218890, ABCA8, ZNF334, C2orf72, MEX3C, MPHOSPH10, PPFIBP2, AC097358.2, SYCP1, NT5DC3, AC008555.3, OPRL1, SYF2, IFI27L2, RALGAPA2,
CAMSAP2, KRT7, FAM120A, E2F4, JOSD1, TTC41P, ATP5MC1, ZBED4, GPS1, HSD17B3, EPHA8, CDKN1B, YBEY, ZNF518A, SRP14-DT, ZNF660, EGFLAM, THUMPD3, YJU2, TTC23, ACHE, ENSG00000259531, BORCS5, YY1AP1, ZNF550,
PDCD2, GRK2, ENSG00000232265, AD000671.3, GDAP2, LINC02623, ARL8A, ALDH1A3, PAIP2B, ARHGAP4, ATOH8, GNG4, AC022509.3, ENSG00000213434, ENSG00000225727, ZC3HC1, ZSWIM8, ENSG00000248092, RIC3, POGLUT1, NMB, AL139193.1, AL031587.4, ZNF276, LINC00261,
ITGA1, FAM219B, RILP, LRP5, LOC124900245, LSM11, WDR36, SPATA20, TIMM23, SEMA6A-AS1, BLTP1, USP42, LINC00351, PTGES3P4, DCUN1D5, GATA3, CFAP298, AL354813.1, ENSG00000200304, AC027290.1, ZNF252P-AS1, KBTBD7, PACS2, OGT, GART,
AL353801.3, ENSG00000230157, ALG10B, TAF5, BRIX1P1, SAMD15, ENSG00000259475, MMP25, C19orf67, SYNGR1, TLX2, TRIM8, ENSG00000250654, GATD1-DT, LEFTY1, ENSG00000235238, TAF9, EBPL, AC011676.1, ARMC10, FBXL18, CGB7, TTC7B, KIAA1958, CALD1,
BTG2, RNVU1-28, H3C11, PKP1, RNA5SP243, ENSG00000214825, COQ5, ATXN7L3B, TTBK2, RNU6-1055P, PCTP, TGDS, SHISA7, COPA, REXO4, AC068987.2, AL844908.2, STAC, ENSG00000237436, CACNA1G, PLEKHA5, ADAMTS14, ENSG00000227370, FERMT3, PLEKHA4,
ATP2C2, HNF4G, MRPL11, ELF2, WNK4, NCAN, CRB3P1, BRSK2, CSNK2B, ENSG00000253288, TYMSP2, SNU13, CIMIP5, ADAM6, ZMYND19, AC004895.1, POTEF, ENSG00000230695, SMPD1, MTUS1-DT, ENSG00000263082, HSP90B1, ARFGAP3, MRPS25, CMPK1,
ZSCAN16-AS1, SPRYD3, ENSG00000267475, AC018731.1, RNU6-862P, SIL1, SLC39A13, CCDC81, ENSG00000277941, SUPT6H, ZNF627, FAM204A, UNC13A, ENSG00000279140, PRICKLE2-DT, WNT9A, ZNF25-DT, ENSG00000266050, AC010198.1, ENSG00000214106, BARX2, CASC9, EMX1, MIR378D2HG, CPN2,
OBI1-AS1, TAF10, DDAH2, MPG, ASL, KIAA0319, FOXC1, COL27A1, MIR5691, ENSG00000271309, GXYLT2, MTIF2, FOXRED2, MRE11, ENSG00000227508, ENSG00000260735, LOC124900372, ENSG00000249819, DOCK2, CEP170, ANKRD52, ENSG00000228829, AOC1, NOXO1, AFG2A,
MTG2, AC010336.6, DEK, MAP4, SERF2, RPN2, ENSG00000228218, ENSG00000251151, GTF2E1, RTL8B, RTN4RL1, AC022916.1, BBS10, ENSG00000245059, TNFAIP2, EPB41L4A, AC074050.4, FITM1, ENSG00000257415, SLC30A4, AC074099.1, ENSG00000228974, SERINC4, PPP1R14B, ENSG00000270681,
HNRNPLL, ORAI3, VWA8, FAM111A, EMC10, BEND7, ZNF575, H1-0, SERPINB5, CCDC144CP, CD37, COQ6, ZNF652, ZNF600, ENSG00000225850, ENSG00000262099, FBXO43, RPIA, C6orf62, LSS, POLH, OPRD1, C10orf53, VIPR2, DDX59-AS1,
ENSG00000223485, PPT2, NDUFS3, TFEB, RNF175, AC068580.1, ENSG00000262302, STAT6, CDYL2, CCDC127, SCN9A, C12orf56, EPHA7, UBAC2, SGO1, ENSG00000258734, GTF2F2, SLC12A5-AS1, ENTREP3, TRGV1, PMS2P3, AC010973.2, AC005562.1, KIAA0825, HOXB3,
LOC124905092, ENSG00000279617, CD46, LOC105370921, TTC14, ENSG00000255254, NUDT22, ASZ1, ARID1A, TDRD10, CHD1L, AC009118.2, TTYH1, BZW2, ENSG00000277553, UBE2M, DDX56, PLA2G4E-AS1, RANBP6, CACNA1E, ENSG00000234352, MTMR9LP, GRAMD4, CNST, PEX12,
HSPA13, SPTB, TSNAX, MFF-DT, MIR95, AC104758.2, BLOC1S6, ARHGEF10, SLC60A1, MIR2467, STOX1, PLCB2, LOC100419624, EIF2B2, EPHA1, ENSG00000258805, ADNP2, TTC14-DT, CHMP1B, ENSG00000227742, MROH6, WARS1, LRRFIP2, FLCN, DPP8,
ENSG00000272894, TP53INP1, CYP39A1, SLC22A8, LRMDA, PRRC1, EN1, NFKBIL1, KAT7, RDM1P2, ZNF638, LDC1P, ZBTB41, CFAP90, RPL21P96, LRWD1, CD163L1, AC113194.1, ENSG00000242337, ENSG00000253552, RPL7L1P16, ATP1B1, ATP5MC2, BHLHA15, HS3ST1,
OLA1, GAL3ST1, ABCA2, YAP1, PITPNM2-AS1, AC040169.3, PPFIA4, ENSG00000270775, ENSG00000249790, SLC38A8, ENSG00000242440, SAT1-DT, LPGAT1-AS1, PROCA1, MAST4, ENSG00000219294, ENSG00000277119, SIX3, HDAC2, ENSG00000228293, NAALAD2, ST3GAL6, SFTPB, CASP7, AL136309.4,
ADAT1, NUDCD2, STT3B, AL590644.1, LOC100288637, CILP2, ENSG00000276828, NME1-NME2, NSG2, ENSG00000253882, ARNT, DHRS13, PNPLA8, ZNHIT1, HNRNPA3, RAN, POLE4, DYNC1I1, ENSG00000214269, MAPK8IP3, MIR3936HG, POLR1H, COX19, MSL3P1, PSME1,
AL353593.1, PTGER2, HPCA, DCST2, DOP1A, ENSG00000231503, ENSG00000267426, SETBP1, RN7SL387P, SOS2, POFUT3, FANCL, GMPR, AC126696.1, RBM25, PTGER1, AC008115.1, FAABTP, CTRC, RERE, ENSG00000227203, MIR4291, GNL3, KPNA1, ENSG00000233695,
ENSG00000254010, CALY, RNASEK-C17orf49, EIF2S3B, MOCS3, MKX, COLEC12, CLTB, CCDC30, H4C13, FAM120B, LINC01229, SKIL, RAD9A, ENSG00000226435, TTC16, UAP1L1, FRY, C2orf48, VPS54, PYGB, SCAMP3, INPP4A, GTF2F1, SMAP2,
LOC105377730, FAM107B, LINC00940, ENSG00000249347, EPHB4, SWSAP1, VPS35L, TSEN15, STK17A, LOC124900316, GRTP1-AS1, EEF1A1, ORC5, AC068205.1, MIR4488, PHF3, ZFP69, ATXN7L2, ENSG00000235742, LTBP1, SNORA78, ENSG00000246250, BMPR1A, MEX3A, RP1L1,
PRDX4, LINC02774, SLC25A32, HSPA2, WEE2-AS1, ENSG00000246889, MIR187, PPP1R13B, AC233702.9, AC009065.1, AHCYP4, DISP3, FAM111B, BORCS6, HSD17B4, GMPSP1, CHRNA7, TCF19, SLC35D4, FGF18, ENSG00000261884, LYPLA2, SSH3, COL13A1, GAREM1,
DOCK3, FPGT, FEM1B, MAML2, ENSG00000213786, AK6, CT70, LOC400347, SYNDIG1L, MRPS16, ENSG00000249141, AL589765.4, FXYD4, ENSG00000214190, STK35, CLXN, WIPF2, AGXT, SMG9, Telomerase-vert, YWHAQP5, LAMTOR2, PYGL, ASTILCS, ZFP1,
SUGT1P1, CATIP-AS1, AC006141.1, CLCN4, CD6, CRYL1, COPS7A, CNIH1, TRIM41, AC005722.4, SPRED1, RNU5E-4P, NEURL1, AC012508.2, SIRT3, DUSP13B, ENSG00000227946, CDC14B, RN7SKP80, GPR50-AS1, TMEM266, HOXB8, RAPGEFL1, MIR4259, ENSG00000223745,
COL4A2, LHFPL6, PISD, USH1G, ENSG00000234713, ENSG00000223878, FASTKD2, UBR7, SAMD4B, AC018358.1, ENSG00000236493, RAB31, ENSG00000250860, LINC01775, AC018755.1, BPIFB6, ELF1, BMS1P17, H2AJ, CENATAC, FANCA, TAF1L, VMAC, TSTD2, UBE3A,
ENSG00000260658, TLN2, IMPG1, ZCCHC18, LPAR6, COPG1, ENSG00000213383, BORCS8, CELF4, ERLEC1, IL21R, ETNK1-DT, RUSC2, KCNK16, MIR3918, LOC124905119, TBL1X, ENSG00000213985, HLA-DMA, RTKN, AC005614.1, NKRF, TREH, GRB10, PTGR1,
PDE4D, FBXO21, AP000777.1, PPFIA3, CTSV, MANEA, ENSG00000235438, Z98752.4, OS9, ENSG00000270427, ARL14EP, UNC45A, ENSG00000259251, MFF, MROH7, ZNF417, MIR4487, GRHL1, USP44, PARPBP, C12orf43, ENSG00000261395, ENSG00000262560, ZFP91P1, LINGO1-AS3,
IGHMBP2, DYNLRB1, KRT18P56, ENSG00000259467, SFTA3, RPL26, RBM15, MAPK13, RFX2, YJU2B, MIR7150, SUCLG1, KCNQ3, RANBP17, ENSG00000236643, ENSG00000255585, TMEM63A, PRKCG, ZNF582, ITFG2-AS1, LOC100287243, SLC39A9, DYNLT3, SMC6, LDHC,
RPS27A, DYNC2H1, CCER1, ENSG00000225585, PARD6B, MPPED2, RABGEF1, VTRNA1-2, AC008735.1, PPP3R1, NGEF, ILF3-DT, SLX4, ATXN1L, ENSG00000230204, CCDC66, SLC35F6, PELATON, ENY2, CDH11, TTC24, KRTAP5-14P, C10orf90, PPP1R15B, MIR4477B,
DNAJA4, CADM1, CDYL, AVP, LINC01395, FOXN3-AS1, IGSF8, ENSG00000197536, AANAT, MAFTRR, AC007405.2, MRPL14, GLDC, RPL18, ENSG00000239911, PRR19, PARP4, CAPN14, SF3A3, AL049874.3, ENSG00000228078, EHMT2, CEP83, PPP1R3E, SLC1A6,
NAP1L4, GCC2-AS1, PAPSS1, ATG3, GUSBP1, GMEB2, AC015849.3, MRRF, SNHG10, MYO3A, AC015726.2, EPHA3, ENSG00000280103, C22orf23, NEU1, STT3A-AS1, MYORG, FHL2, LENG8-AS1, ENSG00000266969, MIR6075, RAPGEF1, G3BP1, ENSG00000214132, RHOV,
DCAF4, WDR89, TMEM33, LOC101928796, ST8SIA1, BAD, ALDH3A2, BRD4, ABCA3, WWTR1-AS1, IL34, MIR196A1, ZNF775, PLXNB2, ENSG00000226425, SDC1, ADGRG4, EPSTI1, FLRT3, MYH11, LOC124909376, PLEKHG5, FARSA-AS1, RPL7AP47, OVOS2P,
ST14, RGS14, PLCG1, CEBPG, PDXP, PPFIBP1, FAM86LP, CLIP1, ENSG00000181135, RAF1, FAM86HP, RASGEF1B, UBE2G1, LRRC74B, ENSG00000233825, AC007493.2, AC087399.1, ENSG00000279599, NR4A1, ENSG00000175170, ENSG00000269622, ENSG00000229167, KLF10, ENSG00000261804, ENSG00000253582,
SGPP1, ANKS6, VEGFA, ADAD2, CNDP2, FBXO5, DNAI3, FKBP11, AL162171.1, LOC101927708, LINC00910, IZUMO1, SOX9-AS1, CEBPZ, LOC100288097, RAB12, FTHL17, NCOA5, SLC37A4, CUEDC1, ZC3H3, PCDHAC1, ARHGEF26, ENSG00000235266, TMEM167A,
ZNF227, MSH5, UBE4B, AL121985.1, CADPS2, STXBP3, PDE7B-AS1, HAND1, RFT1, NLK, ENSG00000232063, EXOSC4, AC005736.2, AC026202.3, GRB7, FHIP2A, MIRLET7IHG, LOC102723566, ENSG00000282940, LOC100420683, ENSG00000230037, FKBP1C, TRPV1, FAM222B, EFTUD2,
P3R3URF, MIS12, PUM2, TPI1P2, C19orf48P, PFKFB2, DRAM1, DUS1L, GTF2IRD1, DMRTC2, IFT38, DGKZ, C1orf87, CD83, ENSG00000176007, YPEL3, AL135905.1, AC027088.2, NKILA, BICDL1, LOC124900339, ENSG00000279799, AL356488.2, RNF10, SIK2,
ENSG00000182621, ANKDD1A, EPCIP-AS1, METTL6, RGL3, DESI2, CLDN7, MALAT1, TENT5D, MGST1, LRRC4, HDHD2, PITPNA-AS1, ST6GALNAC6-1, REEP3, ACADL, CHST12, TMEM135, ENSG00000257718, PPP2R5E, AP001062.2, VPS72, PELP1, ENSG00000247699, PRMT8,
CCDC175, PPARD, ZCWPW2, PECAM1, ENSG00000267418, WDR3, MRPL12, C4orf46, ARSJ, CIDEB, ENSG00000261002, MACROD1, JTB, RAD52, TUBB3, ENSG00000248101, KIAA2013P1, ENSG00000198106, ALG1L9P, ENSG00000234297, PCNP, ZC3H12C, ENSG00000283182, TBC1D13, POU5F1P3,
TIPIN, CYP1A1, PAGE4P1, MIR6763, PTPMT1, HECW2, MKLN1-AS, C1orf216, CIAPIN1, PHB1, ENSG00000261487, RSAD2, MT1HL1, RPS11, HMGXB3, RNU6-1315P, ZSCAN5A-AS1, RBM22, ZNF888, CDT1, NCAPG2, PRR5L, NCOA4, KRT19P2, NDUFB10,
PODXL2, TFRC, CDKN2A, CFAP58, SKAP2, RHOA, CLASP1, AL121672.1, AIF1L, SUZ12, TUB, ENSG00000258425, JADE2, SERPINB6, RNF150, SLC39A13-AS1, FAM13C, IRAK1BP1, E2F3, PCDH10, ENSG00000262481, PELO, ITGA4, DNAJC25-GNG10, ALPP,
SORL1, FAM157D, AP1G2, PDE2A, SPATA41, RCOR2, RPGRIP1L, AC122710.1, AC011603.3, VAT1, ZNF514, EMC9, ENSG00000274259, PARAIL, CDC42SE2, TAF4, POLR3B, SLC35A3, AFAP1L2, AL360182.2, R3HCC1L, GRPEL2, ENSG00000267640, CPNE9, ENSG00000226432,
ABTB1, MIR1225, AC007834.1, GOLT1B, PSAP, ENSG00000218027, ENSG00000260443, ZNF470-DT, ZNF213-AS1, SUSD1, TEX14BP, ENSG00000275942, ZNF525, SNX10-AS1, RPLP2, ATPAF2, NDC80, RAB3D, VPS33B, CYCSP23, STC2, TMEM51-AS1, SRPRB, DPH6, AC022146.2,
ENSG00000166272, LINC01558, MIR4322, CCT3, MTSS1, ENSG00000247228, AL354892.1, RPS3A, BHLHE40-AS1, PITPNB, SLC31A1, MRPL2, PLCH1, IGBP1C, POM121L2, LINC02356, KCTD17, RUSF1-DT, USP6NL, FOCAD-AS1, ENSG00000225638, AC020922.4, TNIK, DGKG, KMT5A,
AL392046.1, ZNF790, TMEM68, RN7SL266P, TPGS1, LINC01780, PPP4R2, TMEM181, S100B, SPTBN4, SLC6A6, PCDHGA11, SLC35B4, ENSG00000265099, RNVU1-2A, PRKCB, RIPK1, LRIG1, ADPRHL1, DHPS, MIR3913-1, SGMS2, HSDL2, FAM78A, ENSG00000257818,
ENSG00000249485, PPP1CC, GLYCTK, ZBTB24, NEK2-DT, LPCAT3, TTC7A, C14orf93, AC114271.1, ENSG00000144455, ZBTB48, POLR2G, TMED1, PLEKHM1P1, RBM14, AC126175.2, HECTD1, DRG2, ANKHD1-EIF4EBP3, MET, AC121338.2, ENSG00000274397, ABHD10, AC021087.4, CDH5,
CCNY, LOC124900637, ZNF689, ADPRM, CSF2RBP1, MKLN1, PROX1, AGAP12P, AC114956.3, MIR4285, MMP11, RNU6-1, AL359711.2, LOC101928401, NUDT1, FBXO15, ENSG00000227288, VPS51P14, ENSG00000269304, METRNL, MIR4519, ENSG00000259867, EIF2S1, CCNO-DT, NTAN1P2,
MTRF1L, ENSG00000239969, RAB5B, AC004528.1, RSPH9, TBX2, ENSG00000281641, HDGF, ENSG00000269469, CAPG, KLHL15, LINC00106, FOXN3, ENSG00000224172, ITGA9-AS1, ENSG00000279407, AC135048.2, EZH2, MPC1L, GCH1, NKAPL, SNHG16, CARMIL1, COPS8, EPS15,
ENSG00000259205, LOC105369329, PCYT1A, LOC124900277, SMO, SNORD33, ENSG00000227513, ACTG1P14, VRTN, FERMT1, ENSG00000235013, VSIG10, EYA3, KHDC1-AS1, CYP2T1P, LINC02614, NUDT9, GNPTAB, VWDE, CHAF1B, GTF2A1-AS1, ENSG00000206120, HSPB2-C11orf52, THEM4, KRT15,
PELI1, HECTD4, UBXN6, ENSG00000245322, PCDH17, VSNL1, SMG1P3, SRD5A3-AS1, PLEKHF1, KIF9, MRTO4, REL-DT, CYRIA, HDAC4, PRKD1, RNF113A, BBS9, USP47, AP3M2, SLC25A22, ENSG00000235159, PDE8A, MT1F, LHX5, SAP30BP,
RPS2P33, ZNF792, KLK14, SENP8, ENSG00000220267, PDHB, ENSG00000259372, ULK2, PEX16, BCKDHA, IGDCC3, ARVCF, ENSG00000261431, AL356310.1, PAXBP1-AS1, ZBTB32, AP3S2, ENSG00000264570, PM20D2, VAMP1, EML1, RABGAP1, ZNF615, TUBB4B, DDX11,
PGM2L1, FOXG1, ENSG00000283084, ENSG00000260340, ZNF207, AC009133.4, MIR5093, ZNF396, SCLT1, SNTB2, DPP3, SPATA8-AS1, ZNF33B, FIP1L1, TIFAB-AS1, NDUFB9, ATF3, ENSG00000263212, ENSG00000259217, RNASEH1P2, PSTPIP2, PGBD2, ENSG00000255198, SYNCRIP, MOB1B,
MAMSTR, PVALB, APOC3, C1orf146, ENSG00000258743, ANXA8L1, ZNF571, TAL1, GSN, ZNF808, MOV10, TRPT1, SLC16A9, ZNF850, ENSG00000256720, R3HDML-AS1, ENSG00000233457, CABCOCO1, CYFIP2, MIR6745, ZNF646, TRIM32, TMEM130, NUDT16-DT, SARS1
